Organism: Homo sapiens
Source: Harmonizome dataset GeneRIF Biological Term Annotations
Set type: biological term
Association: gene-biological term associations from literature-supported statements describing functions of genes
Measurement: association by literature curation

Genes (10):
- STAT3 (signal transducer and activator of transcription 3)
- H4C16 (H4 histone 16)
- CSF3 (colony stimulating factor 3)
- SLC4A1 (solute carrier family 4 member 1 (Diego blood group))
- BTD (biotinidase)
- COMMD1 (copper metabolism domain containing 1)
- HLCS (holocarboxylase synthetase)
- CFTR (CF transmembrane conductance regulator)
- SLC19A1 (solute carrier family 19 member 1)
- ERBB3 (erb-b2 receptor tyrosine kinase 3)

Set: biotinylation
